MP_ABNORMAL_MYOTUBE_DIFFERENTIATION
Mus musculus, MSigDB 2026.2.Mm, Mammalian Phenotype Ontology

any anomaly in the process in which a relatively unspecialized cell acquires specialized features of a myotube cell; myotube differentiation starts with myoblast fusion and the appearance of specific cell markers (this is the cell development step); then individual myotubes fuse to form bigger myotubes and start to contract

Exact source: MP:0030958

Members (6):
Arhgap26, Dll1, Mapk14, Mymk, Mymx, Tmem182
